MHHCALL4
Homo sapiens, Harmonizome dataset CCLE Cell Line Gene Mutation Profiles

disease: leukemia, pre-B cell (Cell Line Ontology, CLO_0007717)

Set type: cell line
Association: gene-cell line associations by mutation of gene in cell line
Measurement: gene mutation by hybrid capture sequencing

Genes (85):
ABCC3, ADAM17, ADAM28, AKAP12, AKAP9, ALPK2, ARHGAP26, ASPH, BIRC5, CASP4, CEP43, CHD1, CHD8, CLTCL1, CNTN1, CNTN6, CXCL12, CYP24A1, DDB2, EIF4E, EPHA6, ERCC2, ETV1, ETV6, FGFR3,
FLI1, FLT4, FMN2, FN1, FOXE1, GRIA3, GUCY2C, HGF, HNF1A, ILK, ITPR2, JAK2, KLK7, KRAS, MAF, MAML2, MAML3, MAP3K1, MAP3K13, MAPKAPK3, MASTL, MKRN3, MSH3, NCAM1, NEK3,
NPR1, NR1H2, NR3C1, NUP98, P4HB, PAX3, PDE4DIP, PDGFRA, PIK3C2G, PLCG2, PPP3R1, PRKDC, RAPGEF2, RECQL4, RET, RIPK1, RPS6KA5, RPS6KL1, SH3GL1, STAT5A, STK25, STK31, STK38, TACC3, TCF21,
TGFB3, TLK1, TNFSF10, TP63, TPR, TRPS1, TSC2, VEGFC, VPS13B, XPO4
